KRT18
Homo sapiens, miEAA, NPInter mature

microRNAs (7):
hsa-miR-1229-3p hsa-miR-497-3p hsa-miR-195-3p hsa-miR-15b-5p hsa-miR-424-5p hsa-miR-503-3p hsa-miR-16-1-3p
